GO term: rRNA (cytosine-C5-)-methyltransferase activity
Species: Gallus gallus
Database: Gene Ontology annotations
Description: Catalysis of the transfer of a methyl group from S-adenosyl-L-methionine to cytosine to form 5-methylcytosine in small subunit ribosomal RNA.
Identifier: GO:0009383
Parent terms: is a C-methyltransferase activity; is a rRNA (cytosine) methyltransferase activity
Aspect: molecular function
Evidence codes: IBA biological aspect of ancestor; IEA electronic annotation

Genes annotated directly (4):
- NOP2 (NOP2 nucleolar protein): enables, IBA; IEA
- NSUN2 (NOP2/Sun RNA methyltransferase family member 2): enables, IBA
- NSUN4 (NOP2/Sun RNA methyltransferase family member 4): enables, IBA
- NSUN5 (NOP2/Sun RNA methyltransferase family member 5): enables, IBA; IEA
